alpha-1,6-mannosylglycoprotein 6-beta-N-acetylglucosaminyltransferase activity
Macaca mulatta, Gene Ontology annotations

Catalysis of the reaction: UDP-N-acetyl-D-glucosamine + N-acetyl-beta-D-glucosaminyl-1,2-alpha-D-mannosyl-1,3(6)-(N-acetyl-beta-D-glucosaminyl-1,2-alpha-D-mannosyl,1,6(3))-beta-D-mannosyl-1,4-N-acetyl-beta-D-glucosaminyl-R = UDP + N-acetyl-beta-D-glucosaminyl-1,2-(N-acetyl-beta-D-glucosaminyl-1,6)-1,2-alpha-D-mannosyl-1,3(6)-(N-acetyl-beta-D-glucosaminyl-1,2-alpha-D-mannosyl-1,6(3))-beta-D-mannosyl-1,4-N-acetyl-beta-D-glucosaminyl-R. Only branched mannose glycopeptides with non-reducing N-acetylglucosamine terminal residues act as acceptors.

Identifier: GO:0030144
Synonyms: alpha-1,3(6)-mannosylglycoprotein beta-1,6-N-acetylglucosaminyltransferase activity; alpha-1,6-mannosyl-glycoprotein 6-beta-N-acetylglucosaminyltransferase activity
Parent terms: is a acetylglucosaminyltransferase activity; is a catalytic activity, acting on a glycoprotein
Aspect: molecular function
Evidence codes: IBA biological aspect of ancestor; IEA electronic annotation

Genes annotated directly (2):
- MGAT5 (alpha-1,6-mannosylglycoprotein 6-beta-N-acetylglucosaminyltransferase): enables, IEA; IBA
- MGAT5B (alpha-1,6-mannosylglycoprotein 6-beta-N-acetylglucosaminyltransferase B): enables, IEA; IBA
